Disease: xerosis and growth failure with immune and pulmonary dysfunction syndrome
Species: Homo sapiens
Database: GenCC gene-disease validity submissions
Identifier: MONDO:0957786

Genes (1):
- DBR1 (debranching RNA lariats 1): moderate (autosomal recessive, Ambry Genetics); moderate (autosomal recessive, PanelApp Australia) PMID:37656279
